Kinase: MYLK2 (myosin light chain kinase 2)
Species: Homo sapiens
Database: KEA3, PhosphoNetworks.rawKSI library
Content: substrates found on protein microarrays (PhosphoNetworks)

Substrates (86):
- AIRIM (AFG2 interacting ribosome maturation factor)
- ANKS1A (ankyrin repeat and sterile alpha motif domain containing 1A)
- ARID3A (AT-rich interaction domain 3A)
- ASAP3 (ArfGAP with SH3 domain, ankyrin repeat and PH domain 3)
- ATF6 (activating transcription factor 6)
- BFAR (bifunctional apoptosis regulator)
- BOLA1 (bolA family member 1)
- CAMKK1 (calcium/calmodulin dependent protein kinase kinase 1)
- CCM2 (CCM2 scaffold protein)
- CRY1 (cryptochrome circadian regulator 1)
- CSAG2 (CSAG family member 2)
- CSNK1G2 (casein kinase 1 gamma 2)
- CSRP3 (cysteine and glycine rich protein 3)
- DFFB (DNA fragmentation factor subunit beta)
- DPPA2 (developmental pluripotency associated 2)
- EIF2AK1 (eukaryotic translation initiation factor 2 alpha kinase 1)
- EIF4A3 (eukaryotic translation initiation factor 4A3)
- EIF4B (eukaryotic translation initiation factor 4B)
- FGR (FGR proto-oncogene, Src family tyrosine kinase)
- FOXP3 (forkhead box P3)
- GMEB1 (glucocorticoid modulatory element binding protein 1)
- GPBP1L1 (GC-rich promoter binding protein 1 like 1)
- GPIHBP1 (glycosylphosphatidylinositol anchored high density lipoprotein binding protein 1)
- HDAC8 (histone deacetylase 8)
- HLCS (holocarboxylase synthetase)
- KLHDC4 (kelch domain containing 4)
- LIG1 (DNA ligase 1)
- LUZP1 (leucine zipper protein 1)
- MAGEA12 (MAGE family member A12)
- MAP4K5 (mitogen-activated protein kinase kinase kinase kinase 5)
- MAPK12 (mitogen-activated protein kinase 12)
- MAPK8 (mitogen-activated protein kinase 8)
- MATR3 (matrin 3)
- MDFI (MyoD family inhibitor)
- MEX3C (mex-3 RNA binding family member C)
- MLX (MAX dimerization protein MLX)
- NCAPG (non-SMC condensin I complex subunit G)
- NCBP2 (nuclear cap binding protein subunit 2)
- NELFA (negative elongation factor complex member A)
- NOC2L (NOC2 like nucleolar associated transcriptional repressor)
- NRIP2 (nuclear receptor interacting protein 2)
- OLIG1 (oligodendrocyte transcription factor 1)
- OLIG3 (oligodendrocyte transcription factor 3)
- ORC4 (origin recognition complex subunit 4)
- PBX2 (PBX homeobox 2)
- PDCD11 (programmed cell death 11)
- PHKG2 (phosphorylase kinase catalytic subunit gamma 2)
- PKNOX1 (PBX/knotted 1 homeobox 1)
- PMS2P3 (PMS1 homolog 2, mismatch repair system component pseudogene 3)
- POLR2D (RNA polymerase II subunit D)
- PPP1R13L (protein phosphatase 1 regulatory subunit 13 like)
- PPP2R1B (protein phosphatase 2 scaffold subunit Abeta)
- PSMA6 (proteasome 20S subunit alpha 6)
- RET (ret proto-oncogene)
- RIPK3 (receptor interacting serine/threonine kinase 3)
- RPS6KA2 (ribosomal protein S6 kinase A2)
- SCAND2P (SCAN domain containing 2 pseudogene)
- SFMBT1 (Scm like with four mbt domains 1)
- SLC4A1AP (solute carrier family 4 member 1 adaptor protein)
- SMYD5 (SMYD family member 5)
- SNAI1 (snail family transcriptional repressor 1)
- SSBP3 (single stranded DNA binding protein 3)
- STK16 (serine/threonine kinase 16)
- TERF2IP (TERF2 interacting protein)
- THOC1 (THO complex subunit 1)
- TOB2 (transducer of ERBB2, 2)
- TRAT1 (T cell receptor associated transmembrane adaptor 1)
- TTF2 (transcription termination factor 2)
- VAMP3 (vesicle associated membrane protein 3)
- VAMP4 (vesicle associated membrane protein 4)
- VDR (vitamin D receptor)
- WDR45B (WD repeat domain 45B)
- WT1 (WT1 transcription factor)
- WWP1 (WW domain containing E3 ubiquitin protein ligase 1)
- ZBED1 (zinc finger BED-type containing 1)
- ZBTB18 (zinc finger and BTB domain containing 18)
- ZCCHC8 (zinc finger CCHC-type containing 8)
- ZCCHC9 (zinc finger CCHC-type containing 9)
- ZDHHC11 (zDHHC palmitoyltransferase 11)
- ZNF396 (zinc finger protein 396)
- ZNF410 (zinc finger protein 410)
- ZNF606 (zinc finger protein 606)
- ZNF692 (zinc finger protein 692)
- ZRANB2 (zinc finger RANBP2-type containing 2)
- ZSCAN18 (zinc finger and SCAN domain containing 18)
- ZSCAN20 (zinc finger and SCAN domain containing 20)
